microRNA set: molybdopterin molybdotransferase activity (GO:0061599)
Species: Mus musculus
Database: miEAA, GO Annotations indirect mature

microRNAs (1):
- mmu-miR-340-5p
